Cell type: Mast cell, Ovary
Species: Homo sapiens
Database: CellMarker 2.0
Cell Ontology: CL:0000097
Papers: High-grade serous tubo-ovarian cancer refined with single-cell RNA sequencing: specific cell subtypes influence survival and determine molecular subtype classification. Genome medicine 2021 (PMID 34238352)
Tissue: Ovary
Condition: normal

Marker genes (3):
- CMA1 (chymase 1): experiment (PMID 34238352)
- CPA3 (carboxypeptidase A3): experiment (PMID 34238352)
- MS4A2 (membrane spanning 4-domains A2): experiment (PMID 34238352)
